GO term: negative regulation of gastrin-induced gastric acid secretion
Species: Homo sapiens
Database: Gene Ontology annotations
Description: Any process that stops, prevents or reduces the frequency, rate or extent of gastrin-induced gastric acid secretion.
Identifier: GO:1903640
Synonyms: down regulation of gastrin-induced gastric acid secretion; down-regulation of gastrin-induced gastric acid secretion; downregulation of gastrin-induced gastric acid secretion
Parent terms: is a negative regulation of gastric acid secretion; is a regulation of gastrin-induced gastric acid secretion
Regulates: negatively regulates gastrin-induced gastric acid secretion
Aspect: biological process
Evidence codes: IBA biological aspect of ancestor; IEA electronic annotation

Genes annotated directly (1):
- SCT (secretin): involved in, IBA; IEA
